Curated Gene Ontology annotations of one organism
Evidence codes: EXP inferred from experiment; IDA direct assay

defense response to Gram-negative bacterium (biological process, GO:0050829)
- C0HKQ6 (Antimicrobial peptide Xac-2): involved in, IDA in interaction with taxon 562 PMID:28546807
- C0HKQ5 (Antimicrobial peptide Xac-1): involved in, IDA in interaction with taxon 562 PMID:28546807

defense response to Gram-positive bacterium (biological process, GO:0050830)
- C0HKQ6: involved in, IDA in interaction with taxon 1280 PMID:28546807; involved in, IDA in interaction with taxon 1270 PMID:28546807
- C0HKQ5: involved in, IDA in interaction with taxon 1280 PMID:28546807; involved in, IDA in interaction with taxon 1270 PMID:28546807

defense response to fungus (biological process, GO:0050832)
- C0HKQ6: involved in, IDA in interaction with taxon 4932 PMID:28546807
- C0HKQ5: involved in, IDA in interaction with taxon 4932 PMID:28546807

extracellular region (cellular component, GO:0005576)
- C0HKQ6: located in, IDA PMID:28546807; located in, EXP PMID:28855917
- C0HKQ5: located in, EXP PMID:28855917; located in, IDA PMID:28546807
- PLA2 (Phospholipase A2): located in, IDA PMID:28546807

Organism: Xylocopa appendiculata circumvolans
